# ZNF8 (zinc finger protein 8)

Organism: Homo sapiens
Source: ChEA3 tissue library, urinary
Content: genes co-expressed with the factor in samples of this tissue

Co-expressed genes (300):
LINC02210, ZNF829, MAPKAPK5, ZNF70, RBM28, FAM227A, NRDE2, ZNF557, ZNF382, SCAI, ZNF283, ZNF793, MTPAP, ZBTB8B, HINFP, AGO3, SLC60A2, ZNF587, ZNF234, MTO1, TAF8, IRGQ, ZBTB25, GK5, ZNF568,
XPNPEP3, ZNF549, ZNF714, SCAND2P, CEP43, RPS6KA5, TCEANC2, ZNF431, ZNF483, TLCD2, SMYD4, AP4S1, TOR1AIP2, ZNF674, FAM221A, OPRD1, PSMG4, GOSR1, LRIG2, ZNF891, C3orf62, RAD51D, TSLIG3C, ZNF169, ZNF26,
P2RX5-TAX1BP3, MORN3, ZNF264, ZNF445, TRAPPC2, ZBTB8A, ZNF329, ATP6V0A2, BCAS4, RNFT2, PTGES3L, MPV17L, ZNF383, EXOSC6, ADGRD2, HEMK1, CA6, PDE12, ZNF766, KCNJ14, NCBP3, BEND2, CHST12, A1BG, PAAF1,
NOL9, SPATA21, GFOD2, ZNF765, MRNIP, STKLD1, CRX, ZNF397, GABPB2, SAR1B, MRPS17P1, TRMT10B, PCBD2, C5AR2, CTRC, ZNF814, TUBGCP4, CA5A, AP5S1, LRCH3, ARL17B, RDH13, PSPN, TRIM73, ZCCHC8,
ZNF850, TRIM72, TYW5, CEACAM8, VPS53, TAS2R4, METTL21A, THAP6, POLR2J3, IZUMO2, SLC25A16, SPRYD4, AACS, ASB18, ZBTB3, FRRS1L, RP11-286N22.8, ZNF713, FCAR, ELMOD3, MDM4, AMD1P4, GTF2IRD2, USP8, RPP14,
MPLKIP, KCNA7, ZNF273, RP11-444E17.6, GPR82, ARIH1, PROSER3, SMG1P7, BTBD18, TMEM192, ZNF716, GFI1B, RILPL1, FBXL20, ZNF774, C17orf75, DZANK1, IBA57, ZNF620, AP006285.1, AP006285.2, CTD-2521M24.4, C2orf81, FBXL18, MED28,
OPA3, C1orf167, RP11-570L14.1, SLC35E3, TCEANC, RP11-270M14.1, DNAAF1, TMEM67, SAG, ZNF556, ZNF726, PCSK7, POM121L7P, RP13-130D24.1, HCAR1, SLC5A5, PIGL, NT5DC3, SPIRE2, ST3GAL2, CNKSR3, ZNF268, CASP16P, FLJ42102, ABHD1,
PRAM1, WDR31, GTF2IP11, TMEM266, ORC6, CBFA2T2, GMEB1, ART3, UQCRHL, OR7D2, METTL2B, SLC27A5, PRR27, ZNF554, CTD-2026D20.3, HMGB1P8, ZNF570, RP11-1016B18.1, MPIG6B, ZNF506, DNAJC24, ZNF90P3, NLRP12, ZNF99, C2CD3,
UBXN2A, LA16C-431H6.6, CENATAC, CRLF3, COG8, ANKLE2, SLFNL1, DRAXIN, ETF1P2, AC111200.2, RP11-586D19.1, BCL2L14, DNAL1, SCO1, CEP76, ZNF548, ZNF546, HAMP, AC105339.1, NEU3, SLC19A4P, SH2D3A, FAAP24, KIR3DX1, AC016712.1,
STMND1, COX6B2, FBXO48, GPR12, AC074019.2, LYRM7, RP11-77H9.1, DNAJC5B, TSPAN31, TMEM68, ZNF789, IL12RB1, MSS51, CCDC38, ECT2L, ZNF230, EFCAB11, NKAP, ABCB9, IZUMO1, AP1M1, IL40, SPN, DFFB, CACNA1A,
MTND4P30, NUP42, ZNF843, LRRD1, GATD1, CIMIP5, CERS5, HNRNPA1P54, RP11-111M22.2, DRC8, CSF2RA, ZNF419, CABP4, EMC3-AS1, HERC4, DAND5, GEMIN6, SLC35A3, CTD-3006G17.2, RPS6P20, LAT2, PANO1, WDR73, TRIM41, RP11-44F14.1,
RP11-644F5.10, AL354828.1, TRPC5, N4BP2L2, RP11-226E21.4, GPN2, NSRP1, ZNF619, EIF3EP2, IARS2P1, SLC24A4, MDS2, TLCD3B, LETM2, MS4A10, MMS22L, BRDT, HAUS3, TERB1, CYP1A2, TTYH1, ZIM3, CCDC27, CDHR4, DUSP28
